# nephron development (GO:0072006)

Organism: Rattus norvegicus
Source: miEAA, GO Annotations indirect mature

microRNAs (1):
rno-miR-652-3p
